Transcription factor: ZNF773 (zinc finger protein 773)
Species: Homo sapiens
Database: ChEA3 tissue library, lung
Content: genes co-expressed with the factor in samples of this tissue

Co-expressed genes (300):
DYNAP, SLC22A25, ALG11, ACSM2A, GADL1, REDIC1, MCF2L2, IGFL4, AC008072.1, RP11-308D16.2, ANKRD20A3P, RP5-1063M23.3, CRYBB2P1, UTS2B, GLIPR1L2, POTEC, RDH16, CCDC169, FAM47E, LDHAL6CP, RP11-74M13.4, UNC80, RP11-9J18.1, OR4A14P, EFCAB3,
EYS, TBC1D32, ZNF670-ZNF695, AL023806.1, ZNF519, MYLK3, RP1-76C18.1, RP11-153M7.3, RPL3L, ZNF788P, RP11-402K9.1, GSG1, MED9, CECR7, MTRFR, PATE4, AP002962.1, TECRL, ANKRD20A8P, EPPIN, L2HGDH, PCDHA4, HTN1, NXNL2, KCNB1,
NIBAN3, ZC3H11D, TBC1D29P, RP11-526A4.1, CYB5R4, HLA-L, RP11-10O17.1, INO80C, ZNF480, CCDC148, LRRTM4, LINC00680, DPY19L2P2, ACOT11, CYB5R5, CCDC122, PACRGL, ASB3, LINC02898, RP11-536C10.3, PGBD2, TCAF2, HERC2P5, HERC2P8, SRD5A1,
ZNF471, TMEM182, C4BPB, WTIP, GYG2P1, ERVW-1, PGM5P2, HTN3, CHP2, RP11-47I22.4, ZSCAN30, FOXD4L5, RGMA, RP11-307A17.2, XKR9, CT476828.21, CT476828.5, SHC4, SLC22A20P, CFAP69, ZNF562, CYP46A1, SULT1C5P, HTRA4, PARP15,
UGT8, MGAT4C, C12orf60, CCDC125, GNRHR2, RGSL1, HELB, CT476828.20, DNTTIP2, TMEM212, DUX4L19, KIAA2012, C4orf36, RP5-1000K24.2, RP1L1, REXO1L1P, TPTE2P2, DUX4L26, FAM228B, CES3, OPRM1, USP6, TTC34, HERC2P4, LRTM3,
CYSLTR1, OR11A1, TEX9, SCART1, ZKSCAN3, EFCAB6, CAPS2, APOL4, STK33, SKINT1L, FAM221A, CDC27P1, HHLA1, KLHL33, ATP10B, OPHN1, GALR1, ANKRD20A19P, ANKRD30BP2, RP11-726G1.1, SULT1B1, FAM135B, MYORG, RP11-749H20.3, ZNF493,
WDPCP, SPP2, FGF13, CLN5, RP11-192H23.4, KPNA5, TCP10L3, CPN2, KIAA1328, ORC4, ZNF780A, RPS6KA5, ABHD12B, FBXO15, RP11-381O7.3, CCDC90B, SLCO1A2, ADAMTSL3, AC073333.1, SLC38A9, MROH7, TTC7B, TRIM73, PKD1L2, DNAH8,
C15orf40, GTF2IP13, SLC35E3, BLOC1S6, FSIP2, MIPOL1, CCDC30, RP11-203I2.2, AC009299.4, AC008565.1, PUS7L, USP17L11, TMEM45A, TPH2, GOLGA8F, CA5B, STK3, FAM241A, USH2A, TBC1D8B, B4GALNT2, ADH4, KIR3DX1, RP11-646I6.3, ROCK1P1,
MAB21L3, ANKLE1, ZNF667, CMSS1, MTO1, ABCC9, KATNAL2, LCLAT1, PDE6A, NME7, BBS5, DNM1P51, SPATA6L, MTCO1P1, ZNF445, ZNF429, AC004813.1, AKR1B15, RP11-432M8.5, SERPINA10, RASEF, NEGR1, CFAP92, METTL21A, SLC14A2,
ZNF705G, ZNF585A, FAM120C, OR7E94P, SLC22A8, FTO, GRAMD4P3, SPINK9, ABCC12, SPTLC3, TCTN1, FGGY, METTL8, RP11-484L7.2, DELEC1, EPS15P1, ODF2L, FAM153B, CCDC144A, SFXN2, CYP3A5, A1BG, ZNF793, ACSM2B, CFAP54,
FBXO24, TPTEP1, INTU, FAM90A12, RP11-226E21.4, USP33, DDHD1, ATP9B, ABCA9, PPIP5K2, ATP5F1AP10, CTD-2554C21.2, FRK, ZNF37BP, CHMP1B2P, COL28A1, NEDD4, AC008132.13, CDC27P3, ZNF529, SLC2A5, NOPCHAP1, UGGT2, CACNB4, ZNF37A,
NAV3, POLR1HASP, NQO2, XKR4, GRAMD4P7, ZNF555, TMEM192, SHISA9, CDH8, CYP2E1, ASPA, TOGARAM2, C2CD3, SCD5, CFAP97D1, AL136097.1, FERRY3, FAM90A24, GRIN2B, SYCP1, ZNF675, NANOG, PDZD9, ACBD7, TEX35
